GO term: synaptonemal complex disassembly
Species: Rattus norvegicus
Database: Gene Ontology annotations
Description: The controlled breakdown of a synaptonemal complex.
Identifier: GO:0070194
Parent terms: is a cellular component disassembly; is a synaptonemal complex organization
Aspect: biological process
Evidence codes: ISO sequence orthology

Genes annotated directly (2):
- Hspa2 (heat shock protein family A (Hsp70) member 2): acts upstream of or within, ISO
- Plk1 (polo-like kinase 1): acts upstream of or within, ISO
